DMBT1
Homo sapiens, Harmonizome dataset Pathway Commons Protein-Protein Interactions

deleted in malignant brain tumors 1. Loss of sequences from human chromosome 10q has been associated with the progression of human cancers. The gene DMBT1 was originally isolated based on its deletion in a medulloblastoma cell line. DMBT1 is expressed with transcripts of 6.0, 7.5, and 8.0 kb in fetal lung and with one transcript of 8.0 kb in adult lung, although the 7.5 kb transcript has not been characterized. The DMBT1 protein is a glycoprotein containing multiple scavenger receptor cysteine-rich (SRCR) domains separated by SRCR-interspersed domains (SID). Transcript variant 2 (8.0 kb) has been shown to bind surfactant protein D independently of carbohydrate recognition. This indicates that DMBT1 may not be a classical tumor suppressor gene, but rather play a role in the interaction of tumor cells and the immune system. [provided by RefSeq, Nov 2014] (NCBI Entrez Gene Database, 1755)

Link: http://www.ncbi.nlm.nih.gov/gene/1755
Set type: interacting protein
Association: protein-protein associations from low-throughput or high-throughput protein-protein interaction data
Measurement: association by data aggregation

Genes (77):
CDKN2C UBC MPO KPNA3 H2BC15 H2BC13 ELANE KPNB1 PARD6A PARD3 DEFA1 PARD6B YWHAZ LYZ DEFA3 STAT1 CDKN2A H2AJ YWHAQ SFTPA1 WDR33 PRKCZ H2AC7 STAT2 YWHAB
CDKN2D AMY2A H2AC12 IGKC H2AC13 CDC42 IGLC6 COPS6 H2AC19 H2AC6 IGLC2 H2BC14 PRKCI PFN1 ANXA1 CAV1 IGHG2 LTF SUMO2 CDKN2B H2AC4 IGLC1 IGHG1 GAPDH CBX3
CDK6 CKB H2BC18 LLGL1 H2BC5 YWHAG LLGL2 PIP H2BC12 H2BC9 H2AC25 CCND3 H2AC20 DEFA4 H2AC14 CCND2 H4C6 CDK5RAP3 KPNA4 CDKL3 CTSG SFTPD PIGR IGHA1 H2BC7
YWHAE PRTN3
